Organism: Homo sapiens
Source: Enrichr library Elsevier Pathway Collection
Set type: genes taking part in a curated pathway
Resource: http://www.transgene.ru/disease-pathways/

Genes (26):
- BDNF (brain derived neurotrophic factor)
- CREB1 (cAMP responsive element binding protein 1)
- CXCL8 (C-X-C motif chemokine ligand 8)
- FOS (Fos proto-oncogene, AP-1 transcription factor subunit)
- GNA12 (G protein subunit alpha 12)
- GNAS (GNAS complex locus)
- IL17A (interleukin 17A)
- IL2 (interleukin 2)
- IL6 (interleukin 6)
- ITPR1 (inositol 1,4,5-trisphosphate receptor type 1)
- JUN (Jun proto-oncogene, AP-1 transcription factor subunit)
- MAP2K1 (mitogen-activated protein kinase kinase 1)
- MAP2K2 (mitogen-activated protein kinase kinase 2)
- MAP2K4 (mitogen-activated protein kinase kinase 4)
- MAP2K7 (mitogen-activated protein kinase kinase 7)
- MAP3K1 (mitogen-activated protein kinase kinase kinase 1)
- MAPK1 (mitogen-activated protein kinase 1)
- MAPK3 (mitogen-activated protein kinase 3)
- MAPK8 (mitogen-activated protein kinase 8)
- PRKCA (protein kinase C alpha)
- PTGER2 (prostaglandin E receptor 2)
- PTGER3 (prostaglandin E receptor 3)
- RAF1 (Raf-1 proto-oncogene, serine/threonine kinase)
- RHOA (ras homolog family member A)
- STAT3 (signal transducer and activator of transcription 3)
- STAT5A (signal transducer and activator of transcription 5A)

Set: PTGER2/3 -> Inflammation-Related Expression Targets
